growth of unicellular organism as a thread of attached cells
Candida albicans SC5314, Gene Ontology annotations

A filamentous growth process in which cells remain attached after division and form thread-like filaments that may penetrate into a solid growth medium such as an agar plate, exhibited by unicellular fungi under certain growth conditions.

Identifier: GO:0070783
Parent terms: is a filamentous growth of a population of unicellular organisms
Child terms with annotated genes: pseudohyphal growth (8); invasive filamentous growth (25)
Aspect: biological process
Evidence codes: IGI genetic interaction; IMP mutant phenotype

Genes annotated directly (21):
- CDC53 (cullin): acts upstream of or within, IMP PMID:19270112
- SOH1 (Soh1p): acts upstream of or within, IMP PMID:22496666
- CDC10 (septin): acts upstream of or within, IMP PMID:12819094
- CAALFM_C105980WA (1-phosphatidylinositol 4-kinase): acts upstream of or within, IMP PMID:22073120
- CTA4 (oleate-activated transcription factor): acts upstream of or within, IMP PMID:22073120
- CAT8 (DNA-binding transcription factor): acts upstream of or within, IMP PMID:22073120
- HAL9 (Hal9p): acts upstream of or within, IMP PMID:22073120
- CPH1 (homeodomain family transcription factor): acts upstream of or within, IGI with CGD:CAL0001810 PMID:10564506
- ZCF14 (Zcf14p): acts upstream of or within, IMP PMID:22073120
- ZCF3 (Zcf3p): acts upstream of or within, IMP PMID:22073120
- CYR1 (adenylate cyclase): acts upstream of or within, IMP PMID:16856944
- ZCF13 (Zcf13p): acts upstream of or within, IMP PMID:22073120
- CDC11 (septin): acts upstream of or within, IMP PMID:12819094
- ZCF27 (Zcf27p): acts upstream of or within, IMP PMID:22073120
- ZCF30 (Zcf30p): acts upstream of or within, IMP PMID:22073120
- TEA1 (Tea1p): acts upstream of or within, IMP PMID:22073120
- ZCF17 (Zcf17p): acts upstream of or within, IMP PMID:22073120
- ECM22 (Ecm22p): acts upstream of or within, IMP PMID:22073120
- UTR2 (Utr2p): acts upstream of or within, IMP PMID:15042589
- FGR17 (Fgr17p): acts upstream of or within, IMP PMID:22073120
- WOR2 (Zn(II)2Cys6 transcription factor WOR2): acts upstream of or within, IMP PMID:22073120

Further genes annotated to more specific terms (30):
- AFT2 (Aft2p)
- AHR1 (Zn(II)2Cys6 transcription factor AHR1)
- APM4 (Apm4p)
- ASC1 (40S ribosomal protein RACK1)
- CAALFM_CR06920WA (uncharacterized protein)
- CDC14 (phosphoprotein phosphatase)
- DFI1 (Dfi1p)
- EFG1 (KilA-N domain-containing central transcriptional regulator EFG1)
- EFH1 (KilA-N domain-containing transcriptional regulator EFH1)
- EIS1
- GAL10 (bifunctional UDP-glucose 4-epimerase/aldose 1-epimerase)
- GPA2 (guanine nucleotide-binding protein subunit alpha)
- GRR1 (SCF ubiquitin ligase complex subunit)
- HSL1 (protein kinase)
- KER1
- MIR1 (Mir1p)
- MSS2
- MSS4 (1-phosphatidylinositol-4-phosphate 5-kinase)
- PFY1 (profilin)
- PUT1 (proline dehydrogenase)
- PUT2 (1-pyrroline-5-carboxylate dehydrogenase)
- PUT3 (Put3p)
- RAP1 (DNA-binding transcription factor)
- RIM8 (Rim8p)
- SAC1 (phosphatidylinositol-3-phosphatase)
- SEG1
- SPA2 (Spa2p)
- STT4 (1-phosphatidylinositol 4-kinase)
- USO5 (Uso5p)
- YVC1 (Yvc1p)
